Disease: immunodeficiency 32A
Species: Rattus norvegicus
Database: Rat Genome Database disease ontology annotations
Description: A dendritic cell deficiency characterized by marked loss of CD11C-positive/CD1C dendritic cells and increased susceptibility to mycobacterial infections that has material basis in heterozygous mutation in the IRF8 gene on chromosome 16q24.1.
Identifier: DOID:0111986
Synonyms: CD11C-POSITIVE/CD1C-POSITIVE DENDRITIC CELL DEFICIENCY, AUTOSOMAL DOMINANT; IMD32A; IMMUNODEFICIENCY 32A, MYCOBACTERIOSIS, AUTOSOMAL DOMINANT; IRF8 deficiency, autosomal dominant; Mendelian susceptibility to mycobacterial diseases due to partial interferon regulatory factor 8 deficiency; Mendelian susceptibility to mycobacterial diseases due to partial IRF8 deficiency
Parent terms: is a autosomal dominant disease; is a dendritic cell deficiency
Evidence codes: ISO sequence orthology

Genes annotated directly (1):
- Irf8 (interferon regulatory factor 8): ISO from OMIM; ISO from ClinVar PMID:17576681
